Gene list: protein palmitoylation
Species: Homo sapiens
Database: Harmonizome dataset GO Biological Process Annotations 2015
Description: The covalent attachment of a palmitoyl group to a protein. (Gene Ontology, GO_0018345)
Link: http://amigo.geneontology.org/amigo/term/GO:0018345
Set type: biological process

Genes (24):
CLIP3, DBI, GOLGA7, HHAT, MAP6D1, WNT4, ZDHHC1, ZDHHC12, ZDHHC14, ZDHHC15, ZDHHC16, ZDHHC17, ZDHHC18, ZDHHC2, ZDHHC20, ZDHHC21, ZDHHC22, ZDHHC23, ZDHHC3, ZDHHC5, ZDHHC6, ZDHHC7, ZDHHC8, ZDHHC9
